# TG(18:3(6Z,9Z,12Z)/18:3(6Z,9Z,12Z)/22:5(4Z,7Z,10Z,13Z,16Z))

Organism: Homo sapiens
Source: Harmonizome dataset HMDB Metabolites of Enzymes
Set type: metabolite
Association: protein-metabolite associations by manual literature curation
Measurement: association by literature curation

Genes (34):
- APOB (apolipoprotein B)
- LIPE (lipase E, hormone sensitive type)
- PNLIPRP2 (pancreatic lipase related protein 2 (gene/pseudogene))
- CD36 (CD36 molecule (CD36 blood group))
- APOA1 (apolipoprotein A1)
- CES1 (carboxylesterase 1)
- MTTP (microsomal triglyceride transfer protein)
- APOC3 (apolipoprotein C3)
- CPT1A (carnitine palmitoyltransferase 1A)
- LIPC (lipase C, hepatic type)
- MOGAT2 (monoacylglycerol O-acyltransferase 2)
- CPT2 (carnitine palmitoyltransferase 2)
- APOE (apolipoprotein E)
- CETP (cholesteryl ester transfer protein)
- PNLIPRP1 (pancreatic lipase related protein 1)
- APOA5 (apolipoprotein A5)
- PNLIP (pancreatic lipase)
- CPT1B (carnitine palmitoyltransferase 1B)
- MOGAT3 (monoacylglycerol O-acyltransferase 3)
- APOA4 (apolipoprotein A4)
- DGAT2 (diacylglycerol O-acyltransferase 2)
- LIPF (lipase F, gastric type)
- SLC27A1 (solute carrier family 27 member 1)
- LIPA (lipase A, lysosomal acid type)
- CEL (carboxyl ester lipase)
- LPL (lipoprotein lipase)
- PNPLA3 (patatin like domain 3, 1-acylglycerol-3-phosphate O-acyltransferase)
- DGAT1 (diacylglycerol O-acyltransferase 1)
- MGLL (monoglyceride lipase)
- PNPLA4 (patatin like domain 4, phospholipase and triacylglycerol lipase)
- LIPG (lipase G, endothelial type)
- MOGAT1 (monoacylglycerol O-acyltransferase 1)
- P4HB (prolyl 4-hydroxylase subunit beta)
- PLB1 (phospholipase B1)

Link: http://www.hmdb.ca/metabolites/HMDB53075
